Delta24-sterol reductase activity
Aspergillus nidulans FGSC A4, Gene Ontology annotations

Catalysis of the reaction: NADP+ + 5-alpha-cholest-7-en-3-beta-ol = NADPH + H+ + 5-alpha-cholesta-7,24-dien-3-beta-ol.

Identifier: GO:0050614
Synonyms: D24-sterol reductase activity
Parent terms: is a oxidoreductase activity, acting on the CH-CH group of donors, NAD or NADP as acceptor
Aspect: molecular function
Evidence codes: IEA electronic annotation

Genes annotated directly (1):
- ANIA_08967 (FAD-binding oxidoreductase): enables, IEA
